Organism: Homo sapiens
Source: HGNC gene groups

Members (6):
- ALPK1 (alpha kinase 1)
- ALPK2 (alpha kinase 2)
- ALPK3 (alpha kinase 3)
- EEF2K (eukaryotic elongation factor 2 kinase)
- TRPM6 (transient receptor potential cation channel subfamily M member 6)
- TRPM7 (transient receptor potential cation channel subfamily M member 7)

Gene group: Alpha kinases (ALPK)
Alpha kinases are a family of protein kinases that have no detectable sequence homology to conventional protein kinases (CPKs). Mammals have six alpha kinases, including two channel-kinases—novel signaling molecules that contain an alpha kinase domain fused to an ion-channel. Analysis of all known alpha kinase sequences reveals the presence of several highly conserved motifs. Despite the fact that alpha kinases have no detectable sequence identity with CPKs, the three-dimensional structure of the channel-kinase TRPM7/ChaK1 kinase domain revealed that alpha kinases have a fold very similar to CPKs. References: PMID:15050379.
Identifier: HGNC group 3630
